# WAY-218040

Organism: Homo sapiens
Source: Probes & Drugs

Targets (7):
- ALDH1A1 (aldehyde dehydrogenase 1 family member A1): biochemical pActivity 4.8
- HSD17B10 (hydroxysteroid 17-beta dehydrogenase 10): biochemical pActivity 4.5
- KMT2A (lysine methyltransferase 2A): biochemical pActivity 5.05
- MEN1 (menin 1): biochemical pActivity 5.05
- NPSR1 (neuropeptide S receptor 1): biochemical pActivity 8.4
- SMN1 (survival of motor neuron 1, telomeric): biochemical pActivity 5.5
- TGR: biochemical pActivity 4.3
